mitotic telomere maintenance via semi-conservative replication (GO:1902990)
Mus musculus, miEAA, GO Annotations indirect mature

microRNAs (1):
- mmu-miR-376a-3p
